Abnormal Pancreatic Acinar Cell Morphology MP:0009146
Mus musculus, Enrichr library MGI Mammalian Phenotype Level 4 2024

Set type: genes associated with a phenotype
Resource: http://www.informatics.jax.org/

Genes (21):
- Atf4 (activating transcription factor 4)
- Bhlha15 (basic helix-loop-helix family, member a15)
- Braf (B-Raf proto-oncogene, serine/threonine kinase)
- Ccpg1 (cell cycle progression 1)
- Cpa1 (carboxypeptidase A1, pancreatic)
- Eif2ak3 (eukaryotic translation initiation factor 2 alpha kinase 3)
- Gcgr (glucagon receptor)
- Gnptab (N-acetylglucosamine-1-phosphate transferase, alpha and beta subunits)
- Ift88 (intraflagellar transport 88)
- Invs (inversin)
- Isl1 (ISL1 transcription factor, LIM/homeodomain)
- Lpo (lactoperoxidase)
- Man2b1 (mannosidase 2, alpha B1)
- Men1 (multiple endocrine neoplasia 1)
- Neurod1 (neurogenic differentiation 1)
- Neurog3 (neurogenin 3)
- Pdx1 (pancreatic and duodenal homeobox 1)
- Serpinf1 (serine (or cysteine) peptidase inhibitor, clade F, member 1)
- Slc40a1 (solute carrier family 40 (iron-regulated transporter), member 1)
- Spink1 (serine peptidase inhibitor, Kazal type 1)
- Vamp8 (vesicle-associated membrane protein 8)
